Organism: Homo sapiens
Source: ChEA3 tissue library, muscle
Content: genes co-expressed with the factor in samples of this tissue

Co-expressed genes (299):
SH3BGRL3, CLCF1, SPHK1, C11orf24, FOSL1, FOXD1, IL11, PHLDA2, TGFB1, TSPO, ELOVL1, SH3RF1, PRAF2, SNAI1, PLK3, ENG, SACK1G, SLC17A9, FXYD5, CCN2, PXDC1, SLC35C1, KLF16, PRSS3, CCIN,
TMEM214, ISLR, GPR150, TUBA1C, STX1A, SEC14L2, ATOSB, LIF, C11orf91, TMEM184B, APCDD1L, SLC25A22, PLAUR, F8A2, KDELR3, SLC52A2, SLC38A12, IMPDH1, SMAGP, MBOAT7, MYADM, TLCD3A, DLX2, TMEM44, MARCHF4,
YIF1B, YRDC, IGFBP7, FURIN, SLC7A1, TOR1A, SERPINB8, TMEM59L, AFAP1, FRMD4A, PPP1R18, CDR2L, CRLF1, EVA1A, CAP1, SEC24D, RHOG, CKAP4, B4GALT1, KIAA1549L, SLC35A2, BET1L, WDR1, TPBG, S100A16,
CACNG7, PLP2, SLC10A3, CYB561D2, TAX1BP3, HM13, RCN3, LRRC8A, PRR7, PLOD1, CREB3, MSN, ELF4, SPRYD3, LOX, UBE2Z, AF131216.1, ACOT7, PLOD3, MFSD12, ULBP2, TMEM256-PLSCR3, TMED9, VKORC1, ITPRIP,
SNAPC2, FSTL3, AXL, LMF2, REEP4, SEC61A1, PIEZO1, GALNT10, KCTD5, NCLN, ARPC1B, S100A11, UCN2, TLCD1, USB1, VASP, LRRC59, OSCAR, GNAI2, MTHFD1L, ALG3, EIF6, CHPF2, PDCD6, GFUS,
MARVELD1, IER3, CIB1, TFG, ARF4, GAS2L1, PLXNA3, TOX2, STATH, FN1, MYD88, SPOCD1, ZYX, MYL12B, FKBP1A, RCE1, SH3GL1, TBC1D10A, FRMD8, SHB, AMTN, VASN, SPOCK1, CHPF, RHOC,
AP2M1, TRAM2, LOXL2, ARHGDIA, ARPC4, CERCAM, AC018755.16, TRPV4, DIRAS3, KDELR2, GNB1, AMIGO2, COLGALT1, MICAL2, ACTB, CTD-2228K2.1, FOXL1, ATP1B3, DOK1, SURF4, ABC13-47488600E17.1, TNFAIP1, KCTD11, LIMS4, CDA,
PDCD1LG2, CDR2, YIF1A, TRAF3, SSH1, E2F7, MYDGF, ACTN1, PYCR3, GLIPR1, PEAR1, TNFRSF10D, DHDDS, PMM1, MMP17, ASPHD1, SLC20A1, SPARC, SRM, XXYLT1, RP11-566K11.2, GARS1, FTSJ1, INHBA, SPRED3,
PGLS, RGS4, PDIA5, DAP, GOSR2, ALG1, COPG1, COTL1, CARMIL2, NPAS1, GMPPA, RIC8A, EMP3, INSYN2B, SYDE1, PVR, SLC9A1, RAB43, CD151, PLPP4, SHC1, TMEM165, RAB32, ASB6, ARPC2,
RIN1, RP11-456N14.6, MAGED1, MMP14, GORASP2, AADAC, CORO1C, LRRC15, TM9SF1, IKBIP, SCARF2, SDSL, NAGK, EXT2, GPAA1, GLI2, CHST3, YKT6, SLC2A6, MFSD2A, P4HB, TAGLN2, SEC23B, RIPK2, LOXL3,
KRT8P42, DEGS1, BCL3, ALG2, XPO6, NANS, PRKCD, TCTA, EDEM1, TOR4A, ZFP69B, CFL1, KDELR1, DPAGT1, PLEK2, YIPF3, SLC7A5, CEP170B, PCNX3, NPAS2, PFN1, MGAT2, SRPRA, MOGS, FNDC4,
ADAMTS2, SEC61B, B3GALT6, DDOST, COL1A1, RSU1, PXDN, KRTAP4-8, SCAMP2, STT3A, RASSF1, SSR2, KTI12, RAB11FIP5, CMKLR2, RAB5C, AMPD2, ACTR2, PIAS3, DPM2, ADORA2B, PUSL1, HCG4, MYH9

Transcription factor: FOXC2 (forkhead box C2)
